# regulation of protein metabolic process (GO:0051246)

Organism: Drosophila melanogaster
Source: FlyEnrichr library GO Biological Process 2018
Set type: genes annotated to a Gene Ontology biological process

Genes (21):
- fu (fused)
- Kaz-m1 (Kazal-type protease inhibitor m1)
- Cul3 (Cullin 3)
- ebi (ebi)
- nec (necrotic)
- hyd (hyperplastic discs)
- mira (miranda)
- CG11275 (uncharacterized protein)
- cos (costa)
- sgg (shaggy)
- rdx (roadkill)
- Nedd8 (Nedd8 ubiquitin like modifier)
- Bdbt (Bride of doubletime)
- Acp62F (Accessory gland protein 62F)
- ida (imaginal discs arrested)
- Su(var)2-10 (Suppressor of variegation 2-10)
- rpr (reaper)
- pll (pelle)
- ago (archipelago)
- slmb (supernumerary limbs)
- fzy (fizzy)
